Organism: Danio rerio
Source: Alliance of Genome Resources curated wild-type expression
Aspect: zebrafish anatomy

Genes expressed here (126):
- tshz3a (teashirt zinc finger homeobox 3a): (Segmentation:20-25 somites, RNA in situ) PMID:21714061; (Segmentation:14-19 somites, RNA in situ) PMID:21714061
- ppp1r14ab (protein phosphatase 1, regulatory (inhibitor) subunit 14Ab): (Segmentation:10-13 somites, RNA in situ) PMID:21787765
- crhb (corticotropin releasing hormone b): (Hatching:Long-pec, RNA in situ) PMID:17912740; (Hatching:Long-pec, RNA in situ) PMID:20533356; 2 more
- nlgn1 (neuroligin 1): (Pharyngula:Prim-5, RNA in situ) PMID:20063411
- ptp4a1 (protein tyrosine phosphatase 4A1): (Pharyngula:Prim-5, RNA in situ) PMID:23641863
- kcnq4 (potassium voltage-gated channel subfamily Q member 4): (Larval:Day 5, RNA in situ) PMID:29085904; (Hatching:Long-pec, RNA in situ) PMID:29085904
- col7a1l (collagen type VII alpha 1-like): (Segmentation:20-25 somites, RNA in situ) PMID:17651720
- esrrga (estrogen related receptor gamma a): (Pharyngula:Prim-25, RNA in situ) PMID:15876195; (Segmentation:20-25 somites, RNA in situ) PMID:15876195; 1 more
- greb1l (GREB1 like retinoic acid receptor coactivator): (Segmentation:10-13 somites, RNA in situ) PMID:29945667; (Segmentation:10-13 somites, RNA in situ) PMID:21787765
- meis1a (Meis homeobox 1 a): (Segmentation:10-13 somites, RNA in situ) PMID:29945667; (Pharyngula:Prim-5, RNA in situ) PMID:29945667
- lhx3 (LIM homeobox 3): (Pharyngula:Prim-5, immunohistochemistry) PMID:9441677
- esrrb (estrogen related receptor beta): (Pharyngula:Prim-5, RNA in situ) PMID:15876195; (Pharyngula:Prim-25, RNA in situ) PMID:15876195
- fstl1b (follistatin like 1b): (Segmentation:14-19 somites, RNA in situ) PMID:16890217
- meis2b (Meis homeobox 2b): (Segmentation:20-25 somites, RNA in situ) PMID:17651720
- efnb3b (ephrin B3b): (Segmentation:20-25 somites, RNA in situ) PMID:15797022; (Pharyngula:Prim-5, RNA in situ) PMID:21533047; 1 more
- fgf8a (fibroblast growth factor 8a): (Segmentation:10-13 somites, RNA in situ) PMID:16961592
- nr2f1a (nuclear receptor subfamily 2, group F, member 1a): (Segmentation:14-19 somites, RNA in situ) PMID:22836912
- gap43 (growth associated protein 43): (Pharyngula:Prim-5, RNA in situ) PMID:9012518
- foxc1b (forkhead box C1b): (Segmentation:14-19 somites, RNA in situ) PMID:40531881
- nlgn4xa (neuroligin 4 X-linked a): (Pharyngula:Prim-5, RNA in situ) PMID:20063411
- irx7 (iroquois homeobox 7): (Segmentation:10-13 somites, RNA in situ) PMID:16217788; (Segmentation:10-13 somites, RNA in situ) PMID:29945667
- fabp7a (fatty acid binding protein 7, brain, a): (Segmentation:20-25 somites, RNA in situ) PMID:17651720; (Pharyngula:Prim-5, RNA in situ) PMID:21061380; 2 more
- etv4 (ETS variant transcription factor 4): (Segmentation:10-13 somites, RNA in situ) PMID:9671318
- insm1a (INSM transcriptional repressor 1a): (Segmentation:10-13 somites, RNA in situ) PMID:16487754
- lfng (LFNG O-fucosylpeptide 3-beta-N-acetylglucosaminyltransferase): (Segmentation:14-19 somites, RNA in situ) PMID:19553285; (Segmentation:10-13 somites, RNA in situ) PMID:19553285
- ncam1b (neural cell adhesion molecule 1b): (Segmentation:20-25 somites, RNA in situ) PMID:11461158
- drd1b (dopamine receptor D1b): (Larval:Day 5, RNA in situ) PMID:17393486; (Pharyngula:Prim-15, RNA in situ) PMID:17393486
- sall4 (spalt-like transcription factor 4): (Segmentation:10-13 somites, RNA in situ) PMID:29945667
- egfl6 (EGF like domain multiple 6): (Pharyngula:Prim-15, RNA in situ); (Segmentation:20-25 somites, RNA in situ); 7 more
- gsx1 (GS homeobox 1): (Segmentation:10-13 somites, RNA in situ) PMID:15533825
- hoxa2b (homeobox A2b): (Larval:Protruding-mouth, RNA in situ) PMID:16822987; (Segmentation:26+ somites, RNA in situ) PMID:17079270; 12 more
- rfng (RFNG O-fucosylpeptide 3-beta-N-acetylglucosaminyltransferase): (Segmentation:20-25 somites, RNA in situ) PMID:31502954
- cxcr4b (C-X-C motif chemokine receptor 4b): (Pharyngula:Prim-5, RNA in situ) PMID:15659553; (Segmentation:14-19 somites, RNA in situ) PMID:40531881
- tshz3b (teashirt zinc finger homeobox 3b): (Segmentation:10-13 somites, RNA in situ) PMID:21714061; (Segmentation:20-25 somites, RNA in situ) PMID:21714061
- isl1a (ISL LIM homeobox 1a): (Segmentation:20-25 somites, RNA in situ) PMID:15890329; (Segmentation:20-25 somites, RNA in situ) PMID:11493564; 1 more
- sb:cb190 (sb:cb190): (Segmentation:14-19 somites, RNA in situ)
- zic4 (zic family member 4): (Segmentation:20-25 somites, RNA in situ) PMID:17651720
- insm1b (INSM transcriptional repressor 1b): (Segmentation:10-13 somites, RNA in situ) PMID:16487754
- ryr2a (ryanodine receptor 2a (cardiac)): (Hatching:Long-pec, RNA in situ) PMID:22168922
- efnb2a (ephrin B2a): (Segmentation:10-13 somites, RNA in situ) PMID:15680360; (Segmentation:10-13 somites, RNA in situ) PMID:19152797; 3 more
- mafba (MAF bZIP transcription factor Ba): (Segmentation:10-13 somites, RNA in situ) PMID:9425134; (Segmentation:10-13 somites, RNA in situ) PMID:9425135; 5 more
- drd2b (dopamine receptor D2b): (Pharyngula:Prim-25, RNA in situ) PMID:15188433
- mecom (MDS1 and EVI1 complex locus): (Segmentation:20-25 somites, RNA in situ) PMID:17651720; (Segmentation:20-25 somites, RNA in situ) PMID:16574097; 1 more
- tfap2b (transcription factor AP-2 beta): (Pharyngula:Prim-5, RNA in situ) PMID:15944192
- ucn1 (urocortin 1): (Pharyngula:Prim-15, RNA in situ) PMID:20533356; (Hatching:Long-pec, RNA in situ) PMID:20533356; 3 more
- prune2 (prune homolog 2 with BCH domain): (Pharyngula:Prim-5, RNA in situ) PMID:28300657
- crabp2a (cellular retinoic acid binding protein 2, a): (Segmentation:14-19 somites, RNA in situ) PMID:15661643; (Pharyngula:Prim-5, RNA in situ) PMID:15661643
- jag1a (jagged canonical Notch ligand 1a): (Hatching:Long-pec, RNA in situ) PMID:15830385; (Pharyngula:Prim-5, RNA in situ) PMID:15830385
- nlgn2b (neuroligin 2b): (Pharyngula:Prim-5, RNA in situ) PMID:20063411
- sema3d (sema domain, immunoglobulin domain (Ig), short basic domain, secreted, (semaphorin) 3D): (Pharyngula:Prim-25, RNA in situ) PMID:9915572; (Segmentation:14-19 somites, RNA in situ) PMID:15882579; 4 more
- cyp26c1 (cytochrome P450 family 26 subfamily C member 1): (Segmentation:10-13 somites, RNA in situ) PMID:15979416; (Segmentation:10-13 somites, RNA in situ) PMID:31312422; 1 more
- sb:cb11 (sb:cb11): (Segmentation:14-19 somites, RNA in situ)
- ccnj (cyclin J): (Segmentation:10-13 somites, RNA in situ) PMID:29945667
- kctd12.2 (potassium channel tetramerization domain containing 12, tandem duplicate 2): (Segmentation:10-13 somites, RNA in situ) PMID:21787765
- nr2f2 (nuclear receptor subfamily 2, group F, member 2): (Segmentation:10-13 somites, RNA in situ) PMID:22836912
- slc1a2b (solute carrier family 1 member 2b): (Segmentation:20-25 somites, RNA in situ); (Segmentation:20-25 somites, RNA in situ) PMID:22094018; 1 more
- pax2a (paired box 2a): (Pharyngula:Prim-5, RNA in situ) PMID:9007241
- sema3fb (sema domain, immunoglobulin domain (Ig), short basic domain, secreted, (semaphorin) 3Fb): (Pharyngula:Prim-25, RNA in situ) PMID:17879313
- cacnb3a (calcium voltage-gated channel auxiliary subunit beta 3a): (Hatching:Long-pec, RNA in situ) PMID:19035348
- drd2l (dopamine receptor D2 like): (Pharyngula:Prim-5, RNA in situ) PMID:15188433; (Pharyngula:Prim-25, RNA in situ) PMID:15188433
- nr2f1b (nuclear receptor subfamily 2, group F, member 1b): (Pharyngula:Prim-5, RNA in situ) PMID:22836912; (Segmentation:14-19 somites, RNA in situ) PMID:22836912; 1 more
- reln (reelin): (Pharyngula:Prim-5, RNA in situ) PMID:22364494
- cxcl12a (C-X-C motif chemokine ligand 12a): (Segmentation:14-19 somites, RNA in situ) PMID:22275004; (Pharyngula:Prim-5, RNA in situ) PMID:22275004
- calb2b (calbindin 2b): (Segmentation:20-25 somites, RNA in situ) PMID:17651720
- slc6a5 (solute carrier family 6 member 5): (Pharyngula:Prim-5, RNA in situ) PMID:24318965
- sulf2a (sulfatase 2a): (Segmentation:14-19 somites, RNA in situ) PMID:20981828; (Pharyngula:Prim-5, RNA in situ) PMID:20981828
- ascl1b (achaete-scute family bHLH transcription factor 1b): (Segmentation:14-19 somites, RNA in situ) PMID:15659486; (Segmentation:14-19 somites, RNA in situ) PMID:9007241; 3 more
- drgx (dorsal root ganglia homeobox): (Pharyngula:Prim-5, RNA in situ) PMID:17045851; (Segmentation:20-25 somites, RNA in situ) PMID:17045851
- gli2a (GLI family zinc finger 2a): (Segmentation:20-25 somites, RNA in situ) PMID:15890329
- prickle1b (prickle homolog 1b): (Segmentation:14-19 somites, RNA in situ) PMID:17651720; (Pharyngula:Prim-5, RNA in situ) PMID:17651720; 2 more
- nlgn3a (neuroligin 3a): (Pharyngula:Prim-5, RNA in situ) PMID:20063411
- elavl3 (ELAV like RNA binding protein 3): (Pharyngula:Prim-5, RNA in situ) PMID:15970334
- en1b (engrailed homeobox 1b): (Pharyngula:Prim-5, RNA in situ) PMID:29945667; (Pharyngula:Prim-5, RNA in situ) PMID:24631215
- lbx2 (ladybird homeobox 2): (Segmentation:14-19 somites, RNA in situ) PMID:22077099
- otpb (orthopedia homeobox b): (Segmentation:20-25 somites, RNA in situ) PMID:17074092
- prdm13 (PR domain containing 13): (Pharyngula:Prim-5, RNA in situ) PMID:35390279
- zic1 (zic family member 1 (odd-paired homolog, Drosophila)): (Segmentation:20-25 somites, RNA in situ) PMID:17651720
- dachc (dachshund c): (Pharyngula:Prim-5, RNA in situ) PMID:11850192
- foxb1a (forkhead box B1a): (Segmentation:26+ somites, RNA in situ) PMID:29496480; (Segmentation:14-19 somites, RNA in situ) PMID:9012518
- rock2b (rho-associated, coiled-coil containing protein kinase 2b): (Pharyngula:Prim-15, RNA in situ); (Pharyngula:Prim-25, RNA in situ)
- dlx2a (distal-less homeobox 2a): (Segmentation:26+ somites, RNA in situ) PMID:29496480
- sb:cb81 (sb:cb81): (Segmentation:14-19 somites, RNA in situ)
- lrp8 (low density lipoprotein receptor-related protein 8, apolipoprotein e receptor): (Pharyngula:Prim-5, RNA in situ) PMID:22364494
- egr2b (early growth response 2b): (Segmentation:14-19 somites, RNA in situ) PMID:17616924
- pax6a (paired box 6a): (Pharyngula:Prim-5, immunohistochemistry) PMID:8575301
- ucn3l (urocortin 3, like): (Larval:Protruding-mouth, RNA in situ) PMID:20533356; (Pharyngula:Prim-25, RNA in situ) PMID:20533356; 1 more
- auts2a (activator of transcription and developmental regulator AUTS2 a): (Segmentation:10-13 somites, RNA in situ) PMID:28626003
- nog2 (noggin 2): (Segmentation:14-19 somites, RNA in situ) PMID:10491267
- appb (amyloid beta precursor protein b): (Pharyngula:Prim-5, RNA in situ) PMID:26994945; (Segmentation:20-25 somites, RNA in situ) PMID:26994945; 2 more
- chrna4b (cholinergic receptor, nicotinic, alpha 4b): (Pharyngula:Prim-5, RNA in situ) PMID:19301390
- raraa (retinoic acid receptor, alpha a): (Pharyngula:Prim-5, RNA in situ) PMID:17195188; (Segmentation:20-25 somites, RNA in situ) PMID:17651720
- nlgn3b (neuroligin 3b): (Pharyngula:Prim-5, RNA in situ) PMID:20063411
- btg2 (BTG anti-proliferation factor 2): (Segmentation:26+ somites, RNA in situ); (Pharyngula:Prim-5, RNA in situ); 2 more
- myo10 (myosin X): (Segmentation:14-19 somites, RNA in situ) PMID:18078791
- cyp26b1 (cytochrome P450 family 26 subfamily B member 1): (Hatching:Long-pec, RNA in situ) PMID:15661642; (Segmentation:14-19 somites, RNA in situ) PMID:17164423; 7 more
- wwtr1 (WW domain containing transcription regulator 1): (Segmentation:14-19 somites, immunohistochemistry) PMID:31502954
- id2a (inhibitor of DNA binding 2a): (Segmentation:14-19 somites, RNA in situ) PMID:16252281
- meis2a (Meis homeobox 2a): (Segmentation:10-13 somites, RNA in situ) PMID:11684652
- vldlr (very low density lipoprotein receptor): (Pharyngula:Prim-5, RNA in situ) PMID:22364494
- tshz2 (teashirt zinc finger homeobox 2): (Pharyngula:Prim-5, RNA in situ) PMID:20108322
- auts2b (activator of transcription and developmental regulator AUTS2 b): (Segmentation:10-13 somites, RNA in situ) PMID:28626003
- tfap2a (transcription factor AP-2 alpha): (Pharyngula:Prim-5, RNA in situ) PMID:15944192
- dab1a (DAB adaptor protein 1a): (Pharyngula:Prim-5, RNA in situ) PMID:22364494
- dact3b (dishevelled binding antagonist of beta catenin 3b): (Pharyngula:Prim-25, RNA in situ) PMID:25266145; (Pharyngula:Prim-5, RNA in situ) PMID:25266145; 1 more
- cdh10a (cadherin 10, type 2a (T2-cadherin)): (Pharyngula:Prim-15, RNA in situ) PMID:16488669
- spon1a (spondin 1a): (Pharyngula:Prim-5, RNA in situ) PMID:9441663
- ca2 (carbonic anhydrase 2): (Segmentation:20-25 somites, RNA in situ) PMID:17651720
- hoxb3a (homeobox B3a): (Larval:Protruding-mouth, RNA in situ) PMID:16860306; (Segmentation:26+ somites, RNA in situ) PMID:15054858; 5 more
- meis1b (Meis homeobox 1 b): (Segmentation:20-25 somites, RNA in situ) PMID:11684652; (Segmentation:10-13 somites, RNA in situ) PMID:11684652
- nlgn2a (neuroligin 2a): (Pharyngula:Prim-5, RNA in situ) PMID:20063411
- gli2b (GLI family zinc finger 2b): (Pharyngula:Prim-25, RNA in situ) PMID:15614761
- epha7 (eph receptor A7): (Segmentation:10-13 somites, RNA in situ) PMID:8806819; (Segmentation:20-25 somites, RNA in situ) PMID:8806819; 1 more
- tcf7l2 (transcription factor 7 like 2): (Hatching:Long-pec, RNA in situ) PMID:12204269
- ywhag1 (3-monooxygenase/tryptophan 5-monooxygenase activation protein, gamma polypeptide 1): (Pharyngula:Prim-15, RNA in situ); (Pharyngula:Prim-25, RNA in situ)
- pou4f2 (POU class 4 homeobox 2): (Segmentation:20-25 somites, RNA in situ) PMID:17651720
- fbrsl1 (fibrosin like 1): (Segmentation:10-13 somites, RNA in situ) PMID:28626003
- sox9b (SRY-box transcription factor 9b): (Pharyngula:Prim-5, RNA in situ) PMID:15689370
- dtnba (dystrobrevin, beta a): (Segmentation:20-25 somites, RNA in situ) PMID:18042440; (Segmentation:10-13 somites, RNA in situ) PMID:18042440
- hoxb1a (homeobox B1a): (Segmentation:26+ somites, RNA in situ) PMID:17079270; (Segmentation:26+ somites, RNA in situ) PMID:24902847; 42 more
- ntn2 (netrin 2): (Pharyngula:Prim-5, RNA in situ) PMID:15973704
- fgf3 (fibroblast growth factor 3): (Pharyngula:Prim-5, RNA in situ) PMID:29945667; (Segmentation:14-19 somites, RNA in situ) PMID:14651935; 8 more
- sp8a (sp8 transcription factor a): (Pharyngula:Prim-5, RNA in situ)
- hoxb2a (homeobox B2a): (Segmentation:14-19 somites, RNA in situ) PMID:29496480; (Segmentation:14-19 somites, RNA in situ) PMID:18469222; 7 more
- ext1a (exostosin glycosyltransferase 1a): (Segmentation:14-19 somites, RNA in situ) PMID:15614771
- nlgn4xb (neuroligin 4 X-linked b): (Pharyngula:Prim-5, RNA in situ) PMID:20063411
- lzic (leucine zipper and CTNNBIP1 domain containing): (Pharyngula:Prim-5, RNA in situ) PMID:15932753

Further genes annotated to more specific terms (23):
zfyve26, wnt1, nefma, gabra5, rfx2, prkcq, kcnab2b, rap1b, sb:cb101, csrp1a, nr4a2b, atoh1a, cldnk, mir34a, camk2d1, prkcg, kcna1a, pappaa, hoxc1a, camk2a, txnb, sost, cntn1b

Structure: rhombomere 4
Hindbrain segment or neuromere posterior to rhombomere 3.
Identifier: ZFA:0001032
Synonyms: r4
Parent terms: is a rhombomere
Child terms with annotated genes: floor plate rhombomere 4 (5); roof plate rhombomere 4 (1); lower rhombic lip (2); MiV1 (1); Mauthner neuron (19)
